Organism: Homo sapiens
Source: MSigDB 2026.2.Hs, Human Phenotype Ontology

Members (104):
STIM1 CD3D BTK TOM1 LRBA LETM1 LCK LYN MTOR ICOS TCF3 MAP3K14 TNFRSF13C JAK3 NFKBIA RNF168 TCN2 RAI1 CD19 RAG1 TNFRSF11A HLA-DQA1 LIG1 CD79B AK2
KNSTRN ALG12 DOCK11 STAT2 POLD1 IPO8 PIK3CG DCLRE1C CD3E PIK3R1 NBN IKZF2 PLCG2 KDM6A IRF4 AICDA IGKC ATM REL IGHG2 PMM2 ZBTB24 PIK3CD PTPRC CASP8
BACH2 RFXAP ADA NFE2L2 BLNK PIGT NELFA BLM NSD2 KMT2D SASH3 OTULIN CR2 RAG2 IKBKG TYMS SYK ATP6AP1 LAT CD247 ITGAV IL2RA IVNS1ABP HLA-DQB1 CD40LG
UNG CPLX1 CAVIN1 ITCH CTLA4 ORAI1 CD40 NHEJ1 ZNF341 CARD11 IRF2BP2 IL2RG CSNK2A1 PIGG CTBP1 IGLL1 IL6ST TNFRSF13B MOGS SEC61A1 CBLB WAS RNU6ATAC RFX5 SPI1
TOP2B NFKB2 DNMT3B PRIM1

Gene set: HP_DECREASED_CIRCULATING_IGA_CONCENTRATION
Decreased circulating IgA concentration. Decreased levels of immunoglobulin A (IgA). [https://orcid.org/0000-0002-0736-9199]
Exact source: HP:0002720
